Organism: Xenopus laevis
Source: Alliance of Genome Resources disease annotations
Evidence codes: IEA electronic annotation

Associated genes (5):
- f3.L (coagulation factor III (thromboplastin, tissue factor) L homeolog): marker via orthology, IEA based on F3 (Hsa)
- f3.S (coagulation factor III (thromboplastin, tissue factor) S homeolog): marker via orthology, IEA based on F3 (Hsa)
- il6.L (interleukin 6 L homeolog): marker via orthology, IEA based on IL6 (Hsa)
- il6.S (interleukin 6 S homeolog): marker via orthology, IEA based on IL6 (Hsa)
- serpinf1.L (serpin peptidase inhibitor, clade F (alpha-2 antiplasmin, pigment epithelium derived factor), member 1 L homeolog): implicated via orthology, IEA based on SERPINF1 (Hsa)

Disease: ovarian hyperstimulation syndrome
An ovarian disease that is characterized by cystic enlargement of the ovaries and a fluid shift from the intravascular to the third space and has symptom abdominal pain, has symptom nausea and has symptom vomiting. This disease is an iatrogenic complication of assisted reproduction technology.
Identifier: DOID:5425
Synonyms: OHSS; ovarian hyperstimulation syndrome, familial gestational spontaneous; ovarian hyperstimulation syndromes; ovarian response to FSH stimulation; secondary Meig's syndrome
Parent terms: is a ovarian disease; is a syndrome
